GO term: eukaryotic translation initiation factor 2B complex
Species: Rattus norvegicus
Database: Gene Ontology annotations
Description: A multisubunit guanine nucleotide exchange factor which catalyzes the exchange of GDP bound to initiation factor eIF2 for GTP, generating active eIF2-GTP. In humans, it is composed of five subunits, alpha, beta, delta, gamma and epsilon.
Identifier: GO:0005851
Synonyms: eIF-2B; eif2B
Parent terms: is a guanyl-nucleotide exchange factor complex; part of cytoplasm
Aspect: cellular component
Evidence codes: IBA biological aspect of ancestor; IDA direct assay; IEA electronic annotation; ISO sequence orthology; ISS sequence or structural similarity; NAS non-traceable author statement

Genes annotated directly (5):
- Eif2b1 (eukaryotic translation initiation factor 2B subunit alpha): part of, IDA PMID:9631509; ISS; IBA; IEA; 1 more
- Eif2b2 (eukaryotic translation initiation factor 2B subunit beta): part of, IDA PMID:9631509; ISS; IBA; IEA; 1 more
- Eif2b3 (eukaryotic translation initiation factor 2B subunit gamma): part of, IDA PMID:9139680; IDA PMID:9582312; IDA PMID:9631509; ISS; 3 more
- Eif2b4 (eukaryotic translation initiation factor 2B subunit delta): part of, IDA PMID:9139680; IDA PMID:9582312; NAS PMID:9582312; IDA PMID:9631509; 4 more
- Eif2b5 (eukaryotic translation initiation factor 2B subunit epsilon): part of, IDA PMID:9139680; IDA PMID:9582312; IDA PMID:9631509; ISS; 3 more
